Kinase: WNK1 (WNK lysine deficient protein kinase 1)
Organism: Homo sapiens
Source: KEA3, BioGRID 2021 library
Content: binding partners from BioGRID

Interacting proteins (77):
AAK1 AAMP AARSD1 ADRB2 ARAF ATXN1 BAG3 BAG4 CDC42 CIAO2B CLTB CLTC COPS5 CSDE1 E2F3 EFTUD2 EIF2B2 EIF3K ESR2 FASN FHL3 FLNC GAK GLIS2 GTSE1
HAO2 HDAC2 HMGN2 HNRNPD HNRNPH1 HSCB HSPA8 KLHL2 KLHL3 MAP2K1 MED4 METTL6 MLF1 MMS19 MT-ATP8 MYC NEDD4L PFKP PICALM PLEC PLEKHA4 PRKAR1A PRKAR1B PVR RANBP9
RAPGEF5 RMND5A SERPINB13 SGK1 SLC9A1 SPATA1 SPDL1 STAMBPL1 TNRC6A TRIM25 TSC22D1 TSC22D4 TULP3 UBE2I UPF2 VCP VIRMA WNK1 WNK2 XPO1 YWHAB YWHAE YWHAG YWHAQ YWHAZ
ZNF106 ZYX
